Compound: PD005714
Species: Homo sapiens
Database: Probes & Drugs

Targets (4):
- PTPN1 (protein tyrosine phosphatase non-receptor type 1): biochemical pActivity 5.21
- PTPN2 (protein tyrosine phosphatase non-receptor type 2): biochemical pActivity 4.71
- PTPRA (protein tyrosine phosphatase receptor type A): biochemical pActivity 6.05
- PTPRB (protein tyrosine phosphatase receptor type B): biochemical pActivity 6.6
